# HEMOLYSIS OF DONATED BLOOD (OSMOTIC)

Organism: Homo sapiens
Source: Enrichr library GWAS Catalog 2025
Set type: genes mapped to variants associated with a trait
Resource: https://www.ebi.ac.uk/gwas

Genes (18):
ALDH2, ANK1, AQP1, ARHGAP42, BRAP, EYS, HBA2, HBB, HK1, IKZF1, MFSD2B, MYO9B, PIEZO1, SLC4A1, SPTA1, SWAP70, TFB2M, UBTF
